Phenotype: abnormal thymus epithelium morphology
Species: Mus musculus
Database: Mouse Genome Informatics, Mammalian Phenotype annotations of single-gene genotypes
Description: any structural anomaly of the supporting framework of the thymus
Identifier: MP:0009544
Parent terms: is a abnormal thymus morphology
Child terms with annotated genes: abnormal thymus subcapsular epithelium morphology (1); abnormal Hassall's corpuscle morphology (3)

Genes whose perturbation gives this phenotype (8):
- Rag1 (recombination activating 1): Rag1<tm1Mom>/Rag1<tm1Mom> PMID:17502664
- Tnfrsf11a (tumor necrosis factor receptor superfamily, member 11a, NFKB activator): Tnfrsf11a<tm1Imx>/Tnfrsf11a<tm1Imx> PMID:17502664
- Tbata (thymus, brain and testes associated): Tbata<tm1Faf>/Tbata<tm1Faf> PMID:20937703
- Foxn1 (forkhead box N1): Foxn1<tm1Tbo>/Foxn1<tm1Tbo> PMID:22072979; Foxn1<tm1Nrm>/Foxn1<tm1Nrm> PMID:14528302
- Rassf2 (Ras association (RalGDS/AF-6) domain family member 2): Rassf2<tm1Dlim>/Rassf2<tm1Dlim> PMID:22227519
- Tnfsf11 (tumor necrosis factor (ligand) superfamily, member 11): Tnfsf11<tm1Pngr>/Tnfsf11<tm1Pngr> PMID:21441458
- Ltbr (lymphotoxin B receptor): Ltbr<tm1Mmat>/Ltbr<tm1Mmat> PMID:21441458
- Lta (lymphotoxin A): Lta<tm1Jods>/Lta<tm1Jods> PMID:17502664; Lta<tm1Dch>/Lta<tm1Dch> PMID:21441458

Further genes annotated to more specific terms (4):
- Jak3 (Janus kinase 3)
- Aire (autoimmune regulator)
- Ets1 (Ets proto-oncogene 1, transcription factor)
- Rag2 (recombination activating gene 2)
